# Deafness-infertility syndrome

Organism: Homo sapiens
Source: Orphanet rare diseases and associated genes

Deafness-infertility syndrome (DIS) is a very rare syndrome associating sensorineural deafness and male infertility.

Associated genes (2):
- CATSPER2 (cation channel sperm associated 2): role in the phenotype, PMID:17098888
- STRC (stereocilin): role in the phenotype, PMID:17098888

Identifier: ORPHA:94064
Parent terms: is a Partial deletion of the long arm of chromosome 15 syndrome; is a Rare syndromic genetic deafness; is a Male infertility due to sperm motility disorder
